Gene list: positive regulation of behavior (GO:0048520)
Species: Caenorhabditis elegans
Database: WormEnrichr library GO Biological Process GeneRIF
Set type: genes linked to the term through PubMed papers that mention both

Genes (10):
dop-3, gar-2, med-1, med-2, nep-2, pros-1, snet-1, tom-1, unc-13, unc-18
